Organism: Caenorhabditis elegans
Source: WormEnrichr library GO Cellular Component GeneRIF
Set type: genes linked to the term through PubMed papers that mention both

Genes (33):
cas-2, ani-1, vab-10, mig-2, unc-33, gsnl-1, chdp-1, fln-1, unc-94, unc-70, pat-10, rpm-1, epn-1, wve-1, syg-1, ced-10, chc-1, msi-1, rin-1, unc-60, sma-5, sem-5, hsf-1, atn-1, ccm-3,
exc-6, unc-82, eff-1, unc-54, fhod-1, aipl-1, abl-1, unc-87

Gene list: actin filament (GO:0005884)
